Organism: Homo sapiens
Source: Gene Ontology annotations
Aspect: biological process
Evidence codes: IDA direct assay; IEA electronic annotation

Genes annotated directly (2):
- WFS1 (wolframin ER transmembrane glycoprotein): involved in, IDA PMID:20160352; IEA
- ATF6B (activating transcription factor 6 beta): involved in, IDA PMID:9837962

GO term: negative regulation of ATF6-mediated unfolded protein response
Any process that stops, prevents or reduces the frequency, rate or extent of the ATF6-mediated unfolded protein response.
Identifier: GO:1903892
Synonyms: down regulation of activating transcription factor 6 signaling in unfolded protein response; down regulation of ATF6 branch of UPR; down regulation of ATF6-mediated unfolded protein response; down regulation of endoplasmic reticulum unfolded protein response; ATF6 signaling; down regulation of UPR signaling by ATF6 stress sensor; down-regulation of activating transcription factor 6 signaling in unfolded protein response
Parent terms: is a negative regulation of endoplasmic reticulum unfolded protein response; is a regulation of ATF6-mediated unfolded protein response
Regulates: negatively regulates ATF6-mediated unfolded protein response
